developmental and epileptic encephalopathy 85
Xenopus tropicalis, Alliance of Genome Resources disease annotations

A developmental and epileptic encephalopathy characterized by onset of severe refractory seizures in the first year of life, global developmental delay with impaired intellectual development and poor or absent speech, and dysmorphic facial features that has material basis in heterozygous mutation in the SMC1A gene on chromosome Xp11.

Identifier: DOID:0070380
Synonyms: DEE85; developmental and epileptic encephalopathy-85 with or without midline brain defects; early infantile epileptic encephalopathy 85; early infantile epileptic encephalopathy 85, with or without midline brain defects; EIEE85
Parent terms: is a early infantile epileptic encephalopathy; is a X-linked dominant disease; is a developmental and epileptic encephalopathy
Evidence codes: IEA electronic annotation

Associated genes (1):
- smc1a (structural maintenance of chromosomes 1A): implicated via orthology, IEA based on SMC1A (Hsa)
